GO term: rRNA (adenine-N6-)-methyltransferase activity
Species: Macaca mulatta
Database: Gene Ontology annotations
Description: Catalysis of the reaction: adenosine in rRNA + S-adenosyl-L-methionine = H+ + N(6)-methyladenosine in rRNA + S-adenosyl-L-homocysteine.
Identifier: GO:0008988
Parent terms: is a N-methyltransferase activity; is a rRNA (adenine) methyltransferase activity
Aspect: molecular function
Evidence codes: IBA biological aspect of ancestor; IEA electronic annotation

Genes annotated directly (3):
- METTL5 (methyltransferase 5, N6-adenosine): enables, IBA; IEA
- TFB2M (transcription factor B2, mitochondrial): enables, IEA
- ZCCHC4 (zinc finger CCHC-type containing 4): enables, IEA
